# adenosarcoma

Organism: Homo sapiens
Source: Harmonizome dataset DISEASES Text-mining Gene-Disease Association Evidence Scores
Set type: disease
Association: gene-disease associations from automated text-mining of biomedical literature
Measurement: association by text-mining

A carcinosarcoma that derives_from simultaneously or consecutively in mesodermal tissue and glandular epithelium. (Human Disease Ontology, DOID_1974)

Genes (43):
CTDSP2 CALD1 ARID1A PPP2R1A MB THBS4 CTSE TLE1 PGR ESR1 MYOG MATN3 B3GAT1 MYOD1 SS18 WIPF2 HMGA1 MAF TP53 HNF1B CD34 CD99 DICER1 PTGS2 WT1
CYP2C19 SP1 SYP IVL ERBB4 MKI67 NCAM1 PTEN HBA1 CYP2E1 CALB2 CYP2D7 F8 CTNNB1 CYP2D6 HBA2 EWSR1 PIK3CA
